# ZNF75A (zinc finger protein 75A)

Organism: Homo sapiens
Source: ChEA3 tissue library, innate immunity
Content: genes co-expressed with the factor in samples of this tissue

Co-expressed genes (300):
PLLP, SAMD13, GLRX5, H4C6, SACK1A, H4C4, PPEF2, NRSN1, H4C13, H2AC20, ZNF354B, ATP7B, H4C11, H2BC4, H2BC15, H2AC8, H4C2, H3C11, IGHJ2P, ZFHX3, H4C5, H2BC6, DNM1P47, HRNR, H2AC16,
PLCG2, FAM201B, H1-2, H2AC21, RP1-34B20.21, H2BC18, H4C8, TMC5, H1-4, SCT, CTD-2547E10.6, ASAH2B, TTI2, H1-3, H2AC15, H1-5, H2AC19, SMIM5, RP11-17E4.1, CTD-2547E10.3, H2AC7, KDM5A, ZFAT, AC018634.9, IGHJ1P,
PIK3CG, H2BC3, H2BC8, KCNG2, ZNF124, LNPEP, FEZF2, PROB1, CSKMT, OSBPL10, PTCH2, INTS6, ANKRD30BL, CDKAL1, NUGGC, SIDT1, H3C13, RP11-368J21.4, RP11-293A21.2, LRRC26, SFT2D2, SMU1, IGHD2-15, MZB1, ERLN,
H2AC17, SNX29P1, MACC1, NGLY1, CCDC186, KLHL33, KCTD19, ZNF736, OFD1, IGHD2-8, WDR49, NLRP7, IGHD3-16, ITCH, STEEP1, H3C10, H2BC12L, ATAD2B, KCNK16, PHB2, CIB2, AC005086.3, CLIC3, ZP1, ATP6V0E1P1,
CEP192, CLEC4C, RP11-1070B7.3, RIMBP3C, H2BC11, IGHD3-10, CTC-527H23.1, SMG1P3, IGHD3-22, ERCC6L2, DHTKD1, H2BC5, TRDV3, GABPB1, TOR1AIP2, HELB, TRBV1, HEATR5B, STUM, H2BC12, MAP2K6, ITM2C, IFNLR1, FRYL, GUCY1A1,
BTAF1, SETX, PRDX2P3, POLB, SENP6, RHEX, RABGAP1L, H2AC14, BIRC6, MDN1, H2BC9, PTCRA, RP5-1092L12.2, ASCC3, GRAMD1B, LDC1P, PAFAH2, H2AC4, ZNF766, ZPBP, MRPL42, ZNF551, ZNF765, ZNF727, HMGN1P12,
MDM4, USP37, PLAC8, SUZ12P1, H2AC12, CCR2, FAABTP, RELL1, NUP210L, MALL, TIGD1, ABHD15, SLFN12L, CLIC5, WAPL, MAN1A2, CD2AP, CHD9, ZNF490, MYCL, NAPG, FHIP1A, L3MBTL3, ZNF426, RPL7AP65,
RP11-506H20.2, ZNF543, RANBP6, TMIGD2, PUS7L, ZNF675, THUMPD1, SLA2, ZNF555, PPP2R5C, PPM1K, ACP4, CEP128, SLC33A1, SH2D7, MLECP1, TLR7, PIBF1, RP11-201O14.2, RBBP8P1, XX-FW81066F1.2, SLC9A7, CCDC91, GPALPP1, PLEKHG6,
H2BC14, RAPGEF6, ZNF101, ARL5C, ZNF264, TXNDC5, CLECL1, POGLUT2P1, WNT10A, ZNF506, ZNF839, NRIP1, USP33, H2BC10, ELF2, RP11-558F24.2, CYSLTR1, CIMAP1A, NOPCHAP1, SSTR3, H4C1, WDR38, HAPSTR1, ZNF347, SCLT1,
H2BC21, ZNF329, IQCB1, GPATCH11, MCCD1, LY75-CD302, ZNF121, CCDC102A, ABHD18, DUX4L4, ZNF451, WDR74, ZNF544, ZNF805, ORC2, UTRN, DOP1A, SRBD1, ATP6V0A2, LEMD3, MTMR1, HOXC12, TBCK, CNOT6L, AC002543.2,
ODF2L, RP11-1348G14.6, IFNK, RP11-177N22.2, SLC60A2, AMN, CNOT2, ADD3, LILRA4, FBXW7, ZGRF1, STAMBPL1, LIME1, SMAD2, SMIM14, FCHSD2, PHEX, RPS27, ZNF595, RP3-522J7.5, H4C16, RP11-315D13.1, PEX13, RP11-124L9.2, MAN2A1,
TTC17, LRBA, USP24, CCDC125, ZRANB3, TBC1D4, RP11-225N10.3, ZNF791, TASL, AP000769.1, KCNA5, RP11-395E19.4, ZNF844, MTRFR, ZNF852, TAS2R13, RP11-632K20.7, SP4, SLC12A3, PHC3, RAP1GDS1, TNFSF4, NUFIP2, FIGNL2, SLC19A3
